Organism: Homo sapiens
Source: Gene Ontology annotations
Aspect: biological process
Evidence codes: IBA biological aspect of ancestor; IEA electronic annotation; ISS sequence or structural similarity; NAS non-traceable author statement; TAS traceable author statement

Genes annotated directly (6):
- BGLAP: involved in, NAS PMID:10486212
- ITGB3 (integrin subunit beta 3): involved in, TAS PMID:19267251
- SIGLEC15 (sialic acid binding Ig like lectin 15): involved in, IBA
- SRC (SRC proto-oncogene, non-receptor tyrosine kinase): involved in, TAS PMID:19267251
- PDK4 (pyruvate dehydrogenase kinase 4): involved in, IEA
- S1PR1 (sphingosine-1-phosphate receptor 1): involved in, ISS; IEA

Genes annotated directly: involved in, ISS (4):
- ARAP1 (ArfGAP with RhoGAP domain, ankyrin repeat and PH domain 1)
- CSF1R (colony stimulating factor 1 receptor)
- SLC4A2 (solute carrier family 4 member 2)
- NF1 (neurofibromin 1)

Further genes annotated to more specific terms (29):
INPP5D, CSK, TNFAIP3, SYK, DUSP18, DCSTAMP, ADAM8, UBASH3B, RUFY4, GPR137, DEF8, MC4R, ITGB1, TNFSF11, KISS1, TNFRSF11A, P2RX7, GPR137B, PLEKHM1, SPP1, KISS1R, DLK1, IL6, CARTPT, CD38,
TMEM119, CALCA, PRKCA, TMEM64

GO term: regulation of bone resorption
Any process that modulates the frequency, rate or extent of bone tissue loss (resorption).
Identifier: GO:0045124
Parent terms: is a regulation of bone remodeling
Regulates: regulates bone resorption
Child terms with annotated genes: negative regulation of bone resorption (15); positive regulation of bone resorption (15)
